Organism: Mus musculus
Source: Enrichr library Mouse Gene Atlas
Set type: genes expressed above or below average in a tissue or tissue sample
Resource: http://biogps.org/downloads/

Genes (411):
1600012P17Rik, 1600025M17Rik, 1700025G04Rik, 1700031F05Rik, 2010204K13Rik, 2310030G06Rik, 2310067P03Rik, 3632454L22Rik, 4631402F24Rik, 4930422N03Rik, 4930447F24Rik, 4930486L24Rik, 9430027B09Rik, 9630050E16Rik, 9930012K11Rik, A2m, AA763515, Abhd2, Abhd6, Acvr2b, Ada, Adam19, Adgrg6, Adm, Adra2b,
Afap1, Afap1l2, Afp, AI844869, Aif1l, Aldh1a3, Amot, Angpt4, Ankrd17, Aoc1l2, Apoa4, Apob, Arf2, Arhgap8, Arhgef6, Arid3a, Arrdc3, Atg12, Atg4b, Atp2c1, Atxn10, AU015791, AU015836, AU018091, B930054O08,
Bahd1, Bbx, Bcap31, Bclaf3, Bdkrb2, Bend4, Bend5, Blzf1, Bmp8a, Bmp8b, Brwd3, C1qtnf1, Cbx8, Ccdc201, Ccdc68, Ccnjl, Ccr1l1, Cd320, Cdc73, Cdh3, Cdh5, Ceacam11, Ceacam12, Ceacam13, Ceacam14,
Ceacam15, Cited1, Cited2, Clec12b, Cmklr2, Col4a1, Col4a2, Creb3, Creb3l2, Creg1, Csnk1e, Ct55, Ctla2a, Ctnnbip1, Ctr9, Cts3, Cts6, Ctsj, Ctsm, Ctsq, Ctsr, Cul4b, Cul7, Cysltr2, Dapk2,
Dlg5, Dlx3, Dlx4os, Dmrtc1a, Dnajb12, Dusp16, Dusp9, Efna1, Entpd2, Epas1, Eps8l2, Erlin2, Erv3, Esam, Esx1, Etos1, Ets2, Eva1a, Exoc3l4, F11, Fam236e, Fam236f, Fam78b, Fam90a1b, Fbln7,
Fbxl19, Fbxw8, Fgd6, Fgfr1, Flnb, Flt1, Flvcr2, Fmr1nb, Fn1, Fndc3b, Fndc3c1, Fntb, Folr1, Foxj2, Foxo4, Fstl3, Fthl17a, Garre1, Gcm1, Ghrh, Gjb2, Gjb5, Gm2a, Gm4793, Gm9,
Gnb4, Golt1b, Gpr107, Gpr50, Gskip, Gzmc, Gzmd, Gzme, Gzmf, Gzmg, H19, Hand1, Hapln3, Hdac4, Helz, Hhipl1, Hic2, Hrct1, Hsp90b1, Hspa5, Htatsf1, Htr2b, Htra3, Igf2os, Il1r2,
Il2rb, Il6ra, Ing4, Inhba, Inhbb, Ippk, Irs3, Itgb3, Jade3, Kazn, Kdelr2, Kitl, Klhl13, Klk4, Krt18, Krt25, Lama1, Lama5, Lamc1, Las1l, Lcor, Ldoc1, Lepr, Lifr, Limk2,
Lnx2, LOC100504569, Lrp8, Magea9, Magec2, Map3k7, Mark3, Masp1, Mau2, Mbnl3, Meltf, Mgat4a, Mical3, Mir1199, Misp3, Mitf, Mmp15, Mmp1a, Morc4, Mpzl1, Mrgprg, Mrtfb, Mta3, N4bp2, Natd1,
Nectin2, Neurog2, Nid1, Nppc, Nrk, Nrn1l, Nsd3, Obsl1, Olr1, Opn3, Pabir2, Panct1, Papola, Pappa2, Pard3, Pard6b, Patl2, Pcdh12, Pdgfra, Pdia4, Pdia5, Pdia6, Pdlim1, Peg10, Pip5k1a,
Pkn2, Pkp2, Pla1a, Pla2g4d, Pla2g4e, Plac1, Plekha7, Plekhg1, Plekhh1, Polg, Pou2f3, Ppp1r3f, Pramel13, Prdx4, Prkcsh, Prl2a1, Prl2b1, Prl3a1, Prl3b1, Prl3c1, Prl3d1, Prl4a1, Prl5a1, Prl6a1, Prl7a1,
Prl7a2, Prl7b1, Prl7c1, Prl7d1, Prl8a1, Prl8a2, Prl8a6, Prl8a8, Prl8a9, Procr, Psg-ps1, Psg16, Psg17, Psg18, Psg19, Psg21, Psg23, Psg28, Pgf, Pvr, Ralbp1, Rarres2, Rassf6, Rassf8, Rbbp7,
Rbm25, Rbms2, Rbp1, Rflnb, Rhou, Rhox6, Rhox9, Rimklb, Rlim, Rnf2, Rpn2, Rps6ka6, Rybp, S100g, Scnn1b, Sct, Sele, Sema3f, Sema4c, Serpinb9b, Serpinb9c, Serpinb9d, Serpinb9g, Sfi1, Sfmbt2,
Sfrp5, Shisa3, Shroom1, Shroom4, Sin3b, Skic8, Slc13a4, Slc23a3, Slc2a1, Slc38a1, Slc38a4, Slc40a1, Slc45a4, Slc5a6, Slc6a19os, Slc6a2, Slc7a1, Slc9a6, Slco2a1, Slco5a1, Slit1, Sos1, Spats2, Spp2, Srd5a1,
Sri, Stag1, Stra6, Sult1e1, Taf7, Taf7l, Tbc1d10a, Tbrg1, Tceanc, Tchh, Tchhl1, Tdrp, Tead4, Tex264, Tfap2c, Tfpi, Tfpi2, Tfrc, Tgm1, Tinagl1, Tlr5, Tmem108, Tmem140, Tmem150a, Tmem185b,
Tmem37, Tmem87b, Tnfrsf11b, Tnfrsf22, Tnfrsf23, Tnfrsf9, Tor1aip2, Tpbpa, Tpbpb, Tram2, Trap1a, Tspan14, Tspan9, Twsg1, Uba6, Ube2q2, Uevld, Unc50, Usp27x, Usp53, Usp9x, Vhl, Vnn1, Vstm4, Vtcn1,
Wdr45, Zbtb10, Zfand2a, Zfp568, Zfp655, Zfp667, Zfyve21, Zim1, Zxda, Zxdb, Zxdc

Gene list: placenta
